Gene set: pik3r2
Organism: Homo sapiens
Source: Harmonizome dataset GeneRIF Biological Term Annotations
Set type: biological term
Association: gene-biological term associations from literature-supported statements describing functions of genes
Measurement: association by literature curation
phosphoinositide-3-kinase, regulatory subunit 2 (beta). Phosphatidylinositol 3-kinase (PI3K) is a lipid kinase that phosphorylates phosphatidylinositol and similar compounds, creating second messengers important in growth signaling pathways. PI3K functions as a heterodimer of a regulatory and a catalytic subunit. The protein encoded by this gene is a regulatory component of PI3K. Two transcript variants, one protein coding and the other non-protein coding, have been found for this gene. [provided by RefSeq, Dec 2012] (NCBI Entrez Gene Database, 5296)

Genes (8):
- AKT3 (AKT serine/threonine kinase 3)
- LRP6 (LDL receptor related protein 6)
- MIR126 (microRNA 126)
- PIK3CA (phosphatidylinositol-4,5-bisphosphate 3-kinase catalytic subunit alpha)
- PIK3R1 (phosphoinositide-3-kinase regulatory subunit 1)
- PIK3R2 (phosphoinositide-3-kinase regulatory subunit 2)
- PTEN (phosphatase and tensin homolog)
- VEGFA (vascular endothelial growth factor A)
